# WB-4101

Organism: Homo sapiens
Source: DSigDB
Evidence: PubChem bioassay activity

Targets (1):
- DRD1 (dopamine receptor D1): Potency 0.092 uM; Potency 0.3162 uM
